# leukocyte mediated cytotoxicity

Organism: Rattus norvegicus
Source: Gene Ontology annotations
Aspect: biological process
Evidence codes: IEA electronic annotation; ISO sequence orthology

The directed killing of a target cell by a leukocyte.

Genes annotated directly (3):
- Ncf1 (neutrophil cytosolic factor 1): acts upstream of or within, ISO
- Prf1 (perforin 1): involved in, IEA
- Stxbp2 (syntaxin binding protein 2): involved in, ISO

Further genes annotated to more specific terms (65):
- Pvr (PVR cell adhesion molecule)
- Klre1 (killer cell lectin like receptor E1)
- Ctsg (cathepsin G)
- Nfkbiz (NFKB inhibitor zeta)
- Cd2 (Cd2 molecule)
- Klrk1 (killer cell lectin like receptor K1)
- Plekhm2 (pleckstrin homology and RUN domain containing M2)
- Scnn1b (sodium channel epithelial 1 subunit beta)
- LOC134481532 (low affinity immunoglobulin gamma Fc region receptor III)
- Gfus (GDP-L-fucose synthase)
- H60al (histocompatibility 60a like)
- Raet1ll1 (retinoic acid early transcript 1L like 1)
- Lyst (lysosomal trafficking regulator)
- Trem1 (triggering receptor expressed on myeloid cells 1)
- LOC120093164 (retinoic acid early-inducible protein 1-gamma-like)
- Pcyox1l (prenylcysteine oxidase 1 like)
- Fcgr1a (Fc gamma receptor 1A)
- Pik3cb (phosphatidylinositol-4,5-bisphosphate 3-kinase, catalytic subunit beta)
- Kctd9 (potassium channel tetramerization domain containing 9)
- Nlrp6 (NLR family, pyrin domain containing 6)
- Rab27a (RAB27A, member RAS oncogene family)
- Arg1 (arginase 1)
- Nkg7 (natural killer cell granule protein 7)
- Ctsc (cathepsin C)
- Raet1l (retinoic acid early transcript 1L)
- Arl8b (ARF like GTPase 8B)
- Emp2 (epithelial membrane protein 2)
- Pik3r1 (phosphoinositide-3-kinase regulatory subunit 1)
- Stx11 (syntaxin 11)
- Unc13d (unc-13 homolog D)
- ENSRNOG00000066949
- Rnf19b (ring finger protein 19B)
- Fcgr3a (Fc gamma receptor 3A)
- Kir3dl1 (killer cell immunoglobulin like receptor, three Ig domains and long cytoplasmic tail 1)
- Prdx1 (peroxiredoxin 1)
- Grb2 (growth factor receptor bound protein 2)
- Cebpg (CCAAT/enhancer binding protein gamma)
- Elane (elastase, neutrophil expressed)
- Fcgr2b (Fc gamma receptor 2B)
- Gzmb (granzyme B)
- RT1-CE16 (RT1 class I, locus CE16)
- Mill1 (MHC I like leukocyte 1)
- Mpo (myeloperoxidase)
- LOC102553861 (granzyme-like protein 1-like)
- Snap23 (synaptosome associated protein 23)
- Dao (D-amino-acid oxidase)
- Vav1 (vav guanine nucleotide exchange factor 1)
- Kif5b (kinesin family member 5B)
- Trem3 (triggering receptor expressed on myeloid cells 3)
- Il18 (interleukin 18)
- Tusc2 (tumor suppressor 2, mitochondrial calcium regulator)
- Nectin2 (nectin cell adhesion molecule 2)
- Vamp8 (vesicle-associated membrane protein 8)
- Hprt1 (hypoxanthine phosphoribosyltransferase 1)
- Coro1a (coronin 1A)
- Fcgr2a (Fc gamma receptor 2A)
- Ebag9 (estrogen receptor binding site associated antigen 9)
- Vamp7 (vesicle-associated membrane protein 7)
- Cd226 (CD226 molecule)
- Myd88 (MYD88, innate immune signal transduction adaptor)
- Ctsh (cathepsin H)
- Hcst (hematopoietic cell signal transducer)
- Cxcl1 (C-X-C motif chemokine ligand 1)
- AABR07028902.1
- Ptpn6 (protein tyrosine phosphatase, non-receptor type 6)

Identifier: GO:0001909
Synonyms: immune cell mediated cell death; immune cell mediated cell killing; immune cell mediated cytotoxicity; leucocyte mediated cytotoxicity
Parent terms: is a cell killing; is a leukocyte mediated immunity
Child terms with annotated genes: antibody-dependent cellular cytotoxicity (5); T cell mediated cytotoxicity (16); natural killer cell mediated cytotoxicity (39); neutrophil mediated cytotoxicity (14)
